Organism: Candida albicans SC5314
Source: Candida Genome Database phenotype annotations

Genes whose perturbation gives this phenotype (1):
- CSR1 (Csr1p): null, homozygous diploid, classical genetics, unable to grow under zinc-limiting conditions PMID:18309267

Phenotype: utilization of zinc source: decreased
The ability to utilize the specified compound as a source of zinc.
